Organism: Homo sapiens
Source: miEAA, miRTarBase mature

microRNAs (3):
hsa-miR-26b-5p, hsa-miR-335-5p, hsa-miR-34a-5p

microRNA set: SERPINB1
